negative regulation of gamma-aminobutyric acid secretion
Homo sapiens, Gene Ontology annotations

Any process that stops, prevents, or reduces the frequency, rate or extent of the regulated release of gamma-aminobutyric acid.

Identifier: GO:0014053
Synonyms: down regulation of gamma-aminobutyric acid secretion; down-regulation of gamma-aminobutyric acid secretion; downregulation of gamma-aminobutyric acid secretion; negative regulation of GABA secretion
Parent terms: is a regulation of gamma-aminobutyric acid secretion; is a negative regulation of organic acid transport; is a negative regulation of secretion; is a negative regulation of amino acid transport
Regulates: negatively regulates gamma-aminobutyric acid secretion
Aspect: biological process
Evidence codes: IEA electronic annotation

Genes annotated directly (2):
- GABBR1 (gamma-aminobutyric acid type B receptor subunit 1): involved in, IEA
- ABAT (4-aminobutyrate aminotransferase): involved in, IEA
